Organism: Canis lupus familiaris
Source: Gene Ontology annotations
Aspect: molecular function
Evidence codes: IBA biological aspect of ancestor; IEA electronic annotation

Genes annotated directly (2):
- IL7 (interleukin 7): enables, IEA
- TSLP (thymic stromal lymphopoietin): enables, IBA; IEA

GO term: interleukin-7 receptor binding
Binding to an interleukin-7 receptor.
Identifier: GO:0005139
Parent terms: is a cytokine receptor binding; is a growth factor receptor binding
